Organism: Homo sapiens
Source: Harmonizome dataset Klijn et al., Nat. Biotechnol., 2015 Cell Line Gene CNV Profiles
Set type: cell line
Association: gene-cell line associations by copy number variation of gene across cell lines
Measurement: copy number variation by microarray

High copy number (1637):
HSD17B13 MIR5705 DMP1 IBSP DSPP MEPE HSP90AB3P NKX6-1 PRDM8 MIR575 LINC00575 SCD5 TMEM150C SPARCL1 PLAC8 HSD17B11 NUDT9 COQ2 HNRNPD AFF1 ENOPH1 HNRNPDL HPSE COPS4 BMP3
HELQ GPAT3 KLHL8 PRKG2 ANXA3 ABRAXAS1 MIR548AH MIR4450 RASGEF1B ART3 NUP54 MRPS18C LINC01094 SCARB2 FGF5 C4orf36 LOC100506746 SLC10A6 SDAD1 SHROOM3 CXCL9 CXCL10 LIMCH1 RBM47 MIR4802
CHRNA9 PKD2 SPP1 HERC5 HERC6 PIGY C4orf54 RGS3 ALAD SNX30 C9orf43 POLE3 GPRIN3 HDHD3 SLC46A2 NAAA UCHL1 NSUN7 HERC3 NAP1L5 RNU6-33P BSPRY TSPAN5 SLC31A2 FRAS1
WDR31 DDIT4L DAPP1 LAMTOR3 DNAJB14 H2AZ1 LOC256880 RNF183 FAM47E-STBD1 STBD1 PRPF4 CXCL13 SEPTIN11 CCDC158 LOC100131826 CDC26 FAM47E SOWAHB PPEF2 CXCL11 RCHY1 THAP6 APBB2 CORO2A ABCG2
FKBP15 N4BP2 TBC1D1 RHOH KLF3-AS1 PPM1K PTTG2 RELL1 KLF3 TIGD2 PALM2AKAP2 C9orf152 CDS1 FAM225B FAM225A ZFP37 ODAPH LOC441025 INIP MIR5591 CCNI CCNG2 SLC31A1 HSDL2-AS1 KLB
GABRA2 LOC344967 BTC LOC100506253 LOC100507388 PARM1 C3orf36 PGM2 FAM114A1 TLR10 TLR1 TLR6 MIR574 LOC401127 MIR4801 RPL9 LIAS GABRG1 SVEP1 TXN TXNDC8 SEMA5B HSDL2 PDS5A RFC1
WDR19 ARAP2 CXCL2 MTHFD2L CFAP299 CYP19A1 ZNF618 ZNF883 NWD2 MIR1255B1 PGCKA1 GLDN CXCL1 PF4V1 MIR4713 UGDH-AS1 SMIM14 ANTXR2 PTGR1 SUSD1 ECPAS ZNF483 HDC LRRC37A5P UBE2K
UGDH TMEM156 SLCO2A1 DTHD1 SLC27A2 AREG CXCL5 EREG PPBPP2 CXCL3 EPGN CXCL8 RAB6B FAM13A-AS1 LOC100508631 TIPE3 PF4 PPBP CXCL6 KLHL5 DNAJC25-GNG10 DNAJC25 GNG10 CCDC167 VEGFA
EDN2 SLC29A1 CAPN11 MRPL14 TMEM63B CCSER1 UGCG MIR4668 FLJ45825 MIR4462 RNU6-34P MDGA1 OR2K2 RASSF6 LINC01512 FOXO6 MUSK ARHGAP24 LINC00989 LINC03040 DRC5 MIR4647 SLC35B2 HSP90AB1 NFKBIE
TMEM151B WDFY3 GRID2 AARS2 WDFY3-AS2 EIF4E RAP1GDS1 PDHA2 NAA11 GK2 ADH4 LOC100507053 PDLIM5 ADAMTS3 MAPK10 ADH1B ADH1A ADH6 PCNAP1 LINC01088 ADH5 MIR4451 SEC31A EMCN HPGDS
MIR4452 SMARCAD1 UNC5C HIVEP3 PAQR3 BMP2K MIR5096 ADH1C METAP1 STPG2 THAP9 THAP9-AS1 BMPR1B MIR3684 LIN54 LRFN2 PTPN13 FOXP4 ATOH1 C4orf17 ADH7 TRMT10A BMPR1B-DT FRS3 PCAT4
LINC01216 HLTF-AS1 TBC1D2 MIR4641 SIAH2 MTTP MDFI KCNAB1-AS2 TFEB GMPS PLCH1 ERICH6 KCNK17 SCHIP1 COX18 KCNAB1 IQCJ-SCHIP1 PGC MRPL1 SLC33A1 LOC100287290 HPS3 FAM13A WWTR1 KCNK16
MISO1 RARRES1 EIF2A SELENOT USO1 G3BP2 CDKL2 SERP1 SNCA CLRN1-AS1 IL12A TM4SF4 CNOT6L KCNAB1-AS1 ANKUB1 CP KCNK5 MIR3919 COMMD2 CLRN1 IQCJ RNF13 PFN2 LOC646903 TMEM183BP
FNDC3B SNCA-AS1 DCK WWTR1-AS1 MIR569 PDIA5 LOC100128164 SEC62 MMRN1 SLC7A14 TIPARP-AS1 MFSD1 CCNL1 MOB1B LINC00881 SLC4A4 SAMD7 MUC7 LINC00880 SLC2A2 GRSF1 LINC00886 PA2G4P4 TM4SF18 TM4SF1
SLC66A1LP TIPARP TNIK ENAM AMTN JCHAIN UTP3 RUFY3 NPFFR2 OPRPN UGT2A3 UGT2B10 LRRC31 LRRIQ4 TMEM212 UGT2B4 ACSL1 RPL22L1 TSC22D2 SSR3 CABS1 VEPH1 GC PLD1 SMR3A
SMR3B LOC100505685 LRRC34 EIF5A2 PTX3 SLED1 LOC642236 AMBN MIR4477B MIR4477A ANKRD17 MYNN TERC ACTRT3 KIAA1958 LOC731424 USP17L30 LOC100288392 USP17L21 USP17L28 USP17L22 USP17L20 LOC650293 USP17L5 USP17L29
USP17L26 USP17L27 USP17L24 USP17L25 HMX1 USP17L19 USP17L17 USP17L15 USP17L13 USP17L12 USP17L11 USP17L10 USP17L18 FAM90A26 USP17L9P USP17L6P FAM184B UGT2B7 UGT2B28 LOC728040 MED28 AFM DCAF16 AFAP1-AS1 GATB
MIR3945 UGT2B11 ALB HDAC4 LEKR1 UGT2B15 AFP LAP3 AFAP1 MIR2467 LOC100128563 LDB2 MIR4269 SORBS1 TMPRSS11E BST1 NDUFA10 TADA2B LINC01085 GRPEL1 TBC1D14 ZBED11 CLDN24 TAPT1-AS1 DRD5
FBXL5 SLC34A2 COX7B2 FGFBP1 OPN4 VIPR1 PTGER4P2-CDK2AP2P2 LOC100132249 CD38 DUSP28 ANKMY1 MGC16025 OR6B2 NDUFB8 LOC150935 RNPEPL1 CAPN10 MIR346 FGFBP2 LOC391636 TAPT1 CC2D2A CPZ KIF1A ACOX3
LOC100129931 SNED1 LOC403323 CFAP184 WDR1 GPR78 SLC2A9 RAB28 CLRN2 QDPR FAM27B ANKRD20A1 FAM27E3 LINC01096 NKX3-2 LINC01097 FAM74A4 SPATA31A7 LOC100506103 CHST15 HIF1AN AQP7P1 TRMT44 HSP90AB2P MIR4786
SLIT1-AS1 SPATA16 SORCS2 AGAP1 PASK MTERF4 GBA3 PROM1 LOC100132004 GPR35 MECOM PSAPL1 AGXT ADGRA3 SMIM20 LOC389199 LOC100505912 GPC1 AQP12B AQP12A HDLBP MIR548I2 USP40 LDB3 FAM3D
SEL1L3 LOC286297 MIR3138 LOC728208 FARP2 ANO7 SLIT1 PP14571 MIR149 KCNIP4 PPP1R7 CCDC149 MAB21L4 SOD3 TBC1D19 PDLIM1 ABLIM2 OR6B3 PRR21 MIR4274 STIM2 MIR4798 ZNF518B LOC200772 COPS9
C1orf94 CLNK SH3BP4 MIR95 MIR4440 MIR4441 LOC728763 LOC401040 DHX15 MIR573 ACSM6 FGF7P6 LOC100126582 FAM27D1 GIGYF2 FAM27E2 KCNJ13 SEPTIN2 DGKD OTOS PTPN18 GABRA4 PEF1 PAX7 FAM27C
FAM27E4 MIR1290 CCKAR IMP4 VMA22 BOD1L1 CUL3 SH3TC1 MIR5091 HTRA3 ATG9A SNORC ABCB6 PPARGC1A ANKZF1 DIS3L2 PNLIPRP1 FLJ36777 FBXO36 PID1 TRIP12 EFHD1 MIR572 NPPC MIR1471
LGI2 CRTAC1 SEPSECS-DT KCNIP4-IT1 HSPA12A DNER PGAM1 RAP1GAP ALDH4A1 MMS19 ZDHHC16 GPR148 NGEF GAL3ST2 C1QTNF7 DOCK10 UGT1A8 ASB18 GBX2 EXOSC1 LOXL4 UBTD1 MIR4695 UGT1A10 ACKR3
GOLGA7B GABRB1 DRC11 TLL2 STK16 GLB1L TUBA4A TMEM273 MIR4296 FRAT2 COPS7B PDE6D SAG ANAPC4 PAX2 MIR562 TUBA4B FRAT1 RBPJ PRICKLE4 TAS1R2 SEPSECS SPMIP5 POTEJ FAR2P3
CFC1 CYP4F30P MIR3133 PI4K2B EEF1B2 SNORA41 GCSHP3 SNORD51 NDUFS1 INO80D SNORD115-41 SNORD115-40 CMKLR2 RRP12 STK25 THAP4 UGT1A9 AGAP1-IT1 MIR153-1 DNAJB2 PTPRN ING5 GOLGA7B-DT LRIT2 LRIT1
UGT1A7 ATG4B VIL1 SNORD115-42 TWNK LZTS2 ZFAND2B RETREG2 CACUL1 MRPL43 PRSS40A AMER3 POTEI FAR2P2 LOC646743 CYP4F62P CFC1B KCTD8 UGT1A6 EMX2OS NYAP2 MIR4254 KCNK18 SLC16A14 PNLIPRP2
INPP5D POLL MIR4439 FLJ43879 SCARNA5 ATG16L1 SCARNA6 FAM170B-AS1 FAM170B ANKRD2 C10orf62 PTMA MIR1244-1 BEND4 ASIC4 UGT1A5 ZDBF2 MATN1 MATN1-AS1 HS3ST1 SNORD115-39 CHPF ARMC9 SLC30A9 ZCCHC4
DCAF4L1 TEX44 NMUR1 SEC31B VSTM4 LINC01107 ASB1 RESP18 UGT1A3 DPCD MIR3158-1 MIR3158-2 B3GNT7 USP37 HPS1 ATP8A1 MIR4685 MIR4777 PACRGL TWIST2 ADGRB2 ADAM23 UGT1A4 ARL4C LOC100287387
LOC200726 MIR608 DNAJB3P SEMA4G FBXW4 CDHR1 NCEH1 TMEM33 EMX2 LINC00471 ATIC OGA ZFYVE27 UBE2QL1 COL16A1 MIR4294 ACTR1A LINC02145 CTDSP1 MIR26B PLCD4 DEFB131A SP110 BOK ARPC2
TMBIM1 RHBDD1 PYROXD2 NHEJ1 TCF7L2 C10orf95 CNOT9 C10orf95-AS1 SLC68A1 IDH1 NPM3 FGF8 EPHA4 PHOX2B HOGA1 MIR1287 TMPRSS6 LOC729770 CNPPD1 C2orf72 AZIN2 SLC23A3 NEU2 SFXN3 PDZD7
GRXCR1 CUEDC2 PSD FBXL15 MIR146B NFKB2 SNORD82 IRS1 NUCLEOLIN AK2 GPBAR1 AAMP EIF4E2 MED10 CYP27A1 PRKAG3 CRYBA2 SP100 FEV LINC00608 CDK5R2 MIR3131 CFAP65 IHH LOC100129175
MIR375 FASTKD2 IDH1-AS1 IRF2 SHISA3 SFRP5 WNT6 WNT10A SDC3 LBX1 ALPL KCTD17 TMEM198 MIR3132 DNAPTP3 DNPEP MIR3130-1 MDH1B MIR3130-2 SP140 DYTN UGT1A1 MIR3663 DTYMK PNKD
SNORD115-36 SNORD115-37 SNORD115-38 SNORD115-35 DES ABCA12 SNORA75 SNORD20 AGFG1 MIR5703 LCOR PSMD1 HTR2B LBX1-AS1 KCNIP2-AS1 KCNIP2 LOC100286922 CATIP ALPP ALPG ECEL1P2 IL2RB FN1 SLC11A1 LOC100506827
OAT ECEL1 ALPI CHRND TIGD1 CHRNG MIR5001 SPEG D2HGDH FAM124B CAB39 YIPF7 GNPDA2 GUF1 COL4A4 GPAM OBSL1 KAZALD1 LOC100509490 FLJ38379 MROH2A BARD1 ZNF142 LOC100506255 TTLL4
RTP5 STK36 MARCHF4 LINC01963 CYP17A1-AS1 SNORD115-33 SNORD115-34 SNORD115-32 PER2 TLX1 SNORD115-30 SNORD115-31 NKX1-2 TLX1NB CALHM3 LINC01164 GMPPA LAPTM5 MORN4 RUNX3 NEU4 HES6 LOC143188 PLEKHM3 PRLHR
MARVELD1 GHSR MRPL44 RNF25 BCS1L LHPP PRSS56 LOC646736 IFT54 MIR4775 FZD5 CCNYL1 ECT2 SPATA3 CTLA4 VWC2L-IT1 CALHM1 CALHM2 BOK-AS1 XRCC5 CORIN DPY19L2P4 LOC728323 AP1S3 MIR4420
AVPI1 SATB2 SP140L MIR5702 TNFSF10 DIRC3 TRIM62 C10orf120 GPR15LG ITM2C PDCD1 LOC151484 LOC643387 STEAP1 SCG2 HJURP GRK5 WDFY1 GPR55 SUFU MSL3B SNORD115-14 SNORD115-16 SNORD115-17 SNORD115-21
SNORD115-20 SNORD115-23 SNORD115-22 SNORD115-25 SNORD115-24 SNORD115-27 SNORD115-26 SNORD115-29 SNORD115-28 SNORD115-18 SNORD115-19 SNORD115-15 PWAR4 CREB1 SNORD115-13 COMMD8 SLC4A3 DUOX2 MAPKBP1 KLF7 LOC285095 SATB2-AS1 WNT7A LOC93463 CXCR1
SNORD115-10 SNORD115-11 SNORD115-6 SNORD115-7 SNORD115-8 SNORD115-9 NRP2 CSMD2 ICOS MIR4425 PI4K2A SNORD11 SNORD11B NOP58 SPATA3-AS1 WBP1L DMBT1 C1QTNF6 SNORD115-1 BMPR2 SNORD115-5 TRPM8 NEURL1 LOC151475 INHA
METTL21A STK11IP C10orf71-AS1 LRRFIP1 AFAP1L2 SNORD70 UBE2F-SCLY ATP10D MIR2355 NKX2-3 CD28 RUFY4 SNORD115-12 CWH43 TEKT2 CXCR2P1 MIR4681 SCLY DUOXA2 SNORD115-3 UBE2F GRIP2 SLC6A6 SMARCAL1 COL4A3
SNORD115-4 SPHKAP SNORD115-2 LOC151174 SFXN2 CPO SGPP2 C10orf71 JMJD7 SORD TMEM169 NFXL1 CNGA1 COPS8 KLHL30 SSTR3 SLC19A3 C2orf80 ESPNL GCHFR CDH23 LOC440934 RPL37A LOC100507554 ADPRS
ZAR1 NSUN2 OCIAD2 CCDC140 FRYL DUOXA1 HABP2 TYRO3 SLC10A4 GRIK3 LOC100653137 ERFE SLC19A4P ILKAP RAMP1 RAC2 MFNG SLC29A3 CCL20 IGFBP2 SERPINE2 CXCR2 FBLN2 MLPH C2orf69
TYW5 SPP2 LOC100507443 MIR1302-4 DAW1 ELFN2 SH3PXD2A CRYGB CRYGC CRYGD TENT4A PLA2G4F LINC01018 LOC654841 MAIP1 MIR4776-2 MIR4776-1 LOC100132352 PAX3 FZD7 IFFO2 PHC2 MIR3605 IGFBP5 FTCDNL1
LOC100506191 LOC654342 NCDN COL8A2 CTBP2 MOGAT1 SH3PXD2A-AS1 PECR TNP1 KIAA0319L SGO2 LOC100130539 RPAP1 SRD5A1 NIPAL1 TFAP2E MREG OCIAD1 CASP8 SHF C15orf62 DNAJC17 CRYGA LOC283710 FAM53B
LOC100289034 ZNF362 KCTD18 RBM44 SMCO2 ZFYVE19 LINC00607 KLF13 JMJD7-PLA2G4B ARL3 MFF SLAIN2 COL6A3 LOC100652824 UNC5B FARSB VSIR CASP10 HMGN2P46 SPATS2L LOC100505727 TRIM8 SLC30A4 BLOC1S6 LRRC3
ZMYM4 DUOX1 MYO7B ORC2 FAM25C PTPN20 FRMPD2B BMS1P1 CSMD2-AS1 ITPKA FAM74A1 SPATA31A1 HMGB4 MIR885 CXCL12 TEC TXK LTK UBE2CP4 SLC28A2 GJB4 C10orf105 KLHL42 CYTH4 SUMO1
LINC00620 IVD KNSTRN ACSL3 LOC100293612 CDK15 PSAP GJB5 MAP7D1 MIR4268 CHST14 TRAPPC3 MIR552 LSM10 BAHD1 DRGX KCNE4 AFG2B TSPEAR-AS2 LRRC3-DT GLI2 FLACC1 SCUBE1 MIR5100 ZSCAN20
LOC729164 DAP UNC5B-AS1 MIR4255 TNS1 MIR147B COXFA4L3 GOLGA8A MRPS35 MIR4266 CHST3 REP15 PLA2G4D DUSP5 APOL1 TECTB CUX2 RET FRMPD2 TRAK2 PLA2G4B GATM LOC100506271 TRPM2 MIR1233-1
SFPQ CFLAR SF3B1 C11orf21 NIFK ALS2 NIF3L1 SYT15 TM4SF20 OSCP1 HELT MARS2 TSN MANSC4 PPIL3 MIR1299 RRP1B HYCC2 CFLAR-AS1 LITATS1 ZC3H12A RAB17 ANKRD20A4P PPP1R14D DDX51
APOL2 NDUFB3 ZNG1F FOXD4L6 THRAP3 STK40 EVA1B MNMIP1 ZNF488 RBP3 MYO10 GJB3 DISP2 PSMB2 AOX1 C1orf216 RFTN2 MOB4 HSPE1-MOB4 PLCL1 HSPD1 HSPE1 COQ10B TTN-AS1 GTF3C3
MPP4 NOC4L LOC653160 DEPP1 LINC00312 MIR4310 AGO1 SPTBN5 LOC440896 GJA4 BUB1B DLGAP3 LIMS2 C2orf66 CLSPN TMEM35B GPR17 ANKRD44 LOC100289090 CLK1 GPRIN2 PGAP1 BOLL PGM5P2 ASCL2
GUCY2GP GGT8P ZMYM1 CCDC150 LOC100130452 ADCY2 PRLH BIN1 MIR4278 HSF2BP RASSF4 CHAT SLC18A3 TMEM72-AS1 CCDC9B AGPAT3 INAFM2 BMF MRPS15 CSF3R PAK6 SSUH2 PHGR1 RNU6-31P PDXK
ZNG1E FOXD4L4 FOXD4L5 ZMYM6 NPY4R BZW1 CATSPERT TMEM237 ACTR3BP2 CFAP410 PHETA1 RRP1 CSTB POLE AGO3 STRADB SRP14-DT MB GDF10 GDF2 HECW2 TTN APOL4 AGO4 CFAP90
STK17B LOC100133299 ABLIM1 TMEM72 ANKRD33B ROPN1L LINC00841 PLCB2 ANKRD63 TRIM14 ZNF658 ZNF658B SPATA31A5 SNIP1 LOC100132154 SMIM12 NOP10 LOC100130238 LOC100133920 P2RX2 LRCOL1 PLA2G4E GLIDR TRAPPC10 LOC284837
RETREG1 DNALI1 GNL2 EHD4 PXMP2 MN1 FAM74A3 SPATA31A3 LINC01101 NUTM1 LPCAT4 RSPO1 CHAC1 PALD1 PAK6-AS1 OXTR ZNF366 COL13A1 PPFIBP1 LINC00840 NPFFR1 AIRIM CDCA8 MROH7 MROH7-TTC4
MIR5581 MEAF6 LINC00619 C1QL2 HYI SSBP3 MAT1A DDIT4 BASP1-AS1 MED8 MRGPRG ZNG1C FOXD4L3 HK1 SPOCK2 NODAL EIF4EBP2 SZT2 DNAJB12 CMBL MIR4435-2 IGFBPL1 INHBB LINC00313 RHOV
MIR4435-2HG CAV3 FGF7P3 TRIO MRGPRG-AS1 DLL4 LOC100128130 SPINT1 SQOR IGF2 MIR5584 CTXN2 EXOC6B MYEF2 GATD3 SLC24A5 ZNF622 FASTKD3 PWP2 ADAMTS14 FBRSL1 IL1RN LOC100130698 CARD10 TMEM132C
KRTAP10-9 MIR483 ALDH1B1 KRTAP10-10 FAM151A IGF2-AS SFTPD PSD4 MARCHF6 GOLGA8B MIR1233-2 SLC6A9 GALNT9 SLC12A1 PHLDA2 ACOT11 AOX2P SH2B3 SLC1A7 LINC00842 ZMIZ1-AS1 AGAP9 CTSLP2 FAM25G ANXA8
BMS1P2 SSBP3-AS1 MORN3 ORAI1 LRRC20 RNF220 KRTAP10-1 PGAM5 CDC20 MPL ELOVL1 OSBPL5 TIE1 ENC1 MIR5093 LOC727710 SLC67A1-AS SLC67A1 CDKN1C IPO13 KCNQ1DN KRTAP10-8 TMEM125 MIR4686 NAP1L4
TH ARTN C1orf210 EPHA10 MANEAL INS-IGF2 INS DUT TLE4 SEMA5A KRTAP10-3 SYNPO2L LOC100288974 MBL1P ERI3 ANXA11 MYT1L VHRT TRABD2B MTF1 KRTAP10-2 CMTR1 LOC100130744 IL38 YRDC
POFUT2 HNRNPA1P33 PRF1 RASD2 TCHP TTC4 HKDC1 SH2D4B PJVK PLEKHA3 FKBP7 LINC00311 EVX2 SEMA6D SNORA54 LINC00857 CAVIN2 MAP3K1 CHRNA10 MRPL37 MTRR LOC100506578 IL36RN TSPEAR INPP5B
KRTAP10-4 KRTAP10-5 TACC2 ART1 C1orf122 AGAP5 BMS1P4 KRTAP10-7 TMEM174 PTPRF CPEB2-DT DMAP1 B4GALT2 CCDC24 KRTAP10-6 CCT5 DPH2 ATP6V0B TP53I11 CCDC141 NABP1 GLUD1P3 ANKH VPS18 OTULINL
CIMAP2 MIR4637 BASP1 LOC100128508 OTULIN ZMIZ1 HOXD12 HOXD13 HOXD10 HOXD11 HOXD9 LOC100507140 PRKRA LOC100505870 CARS1 PARS2 LOC642929 LOC728034 LOC100509620 ANKRD20A2P ANKRD20A3P BMS1P12 LOC554249 LINC01189 AQP7P3
FAM95B1 TMEM53 LOC642361 LINC01547 SESTD1 TTC22 DMRTB1 TMEM171 ST3GAL3 MYL2 LOC401177 MAMDC2-AS1

Set: NCI-H1373
